Organism: Schizosaccharomyces pombe
Source: PomBase single-locus phenotype annotations

Genes whose perturbation gives this phenotype (1):
- top2 (DNA topoisomerase II): top2-191 (unknown, Not assayed or wild type, microscopy) PMID:9763441

Phenotype: abnormally arrested meiosis I with four spindle pole bodies
A cellular process phenotype in which the first meiotic nuclear division is arrested under conditions where arrest does not normally occur, and in which arrested cells contain four spindle pole bodies. Cells may contain one or two spindles, but the nucleus does not divide.
Identifier: FYPO:0004584
Synonyms: abnormally arrested first meiotic nuclear division with four spindle pole bodies; abnormally arrested meiosis I with duplicated spindle pole bodies; abnormally arrested meiosis I with four SPBs; cell cycle arrest in meiosis I with four spindle pole bodies
Parent terms: is a abnormally arrested meiosis I; is a spindle pole bodies present in increased numbers during meiosis
